IFT122
Homo sapiens, Enrichr library BioPlex 2017

Set type: proteins that physically interact with the named protein or belong to its complex
Resource: http://bioplex.hms.harvard.edu/

Genes (13):
DNAJC7, IFTAP, IFT43, IARS2, WDR19, DEF8, TULP2, WDR35, TULP3, ARHGEF16, IFT140, GATD1, CRYL1
